Organism: Homo sapiens
Source: miEAA, NPInter precursor

microRNAs (1):
- hsa-mir-1296

microRNA set: ZNF549
